Relations of Homo sapiens COLGALT2 in curated interaction databases, through Pathway Commons

COLGALT2 interacts with ADIPOQ (BioGRID) [PMID 33961781]; C1QA (BioGRID) [PMID 33961781]; C1QB (BioGRID) [PMID 26186194]; C1QTNF1 (BioGRID) [PMID 33961781]; C1QTNF2 (BioGRID) [PMID 26186194]; C1QTNF3 (IntAct/BioGRID) [PMID 26186194, 28514442, 33961781]; C1QTNF7 (BioGRID) [PMID 33961781]; C1QTNF8 (BioGRID) [PMID 33961781]; C1QTNF9 (IntAct/BioGRID) [PMID 26186194, 28514442, 33961781]; C1QTNF9B (BioGRID) [PMID 33961781]; CACNB4 (IntAct/BioGRID) [PMID 28514442, 33961781]; CNKSR3 (IntAct/BioGRID) [PMID 28514442, 33961781]; CNPY3 (IntAct/BioGRID) [PMID 26186194, 28514442, 33961781]; COL10A1 (IntAct/BioGRID) [PMID 28514442, 33961781]; COL12A1 (BioGRID) [PMID 33961781]; COL13A1 (BioGRID) [PMID 33961781]; COL16A1 (BioGRID) [PMID 33961781]; COL18A1 (BioGRID) [PMID 33961781]; COL1A1 (IntAct/BioGRID) [PMID 28514442, 33961781]; COL21A1 (BioGRID) [PMID 33961781]; COL2A1 (IntAct/BioGRID) [PMID 28514442, 33961781]; COL4A1 (IntAct/BioGRID) [PMID 28514442, 33961781]; COL4A2 (IntAct/BioGRID) [PMID 28514442, 33961781]; COL4A5 (IntAct/BioGRID) [PMID 28514442, 33961781]; COL6A1 (BioGRID) [PMID 33961781].
COLGALT2 interacts with COL6A2 (IntAct/BioGRID) [PMID 28514442, 33961781]; COL8A1 (BioGRID) [PMID 33961781]; COL8A2 (BioGRID) [PMID 26186194, 28514442, 33961781]; COL9A2 (BioGRID) [PMID 33961781]; COL9A3 (BioGRID) [PMID 33961781]; COLEC10 (IntAct/BioGRID) [PMID 26186194, 28514442, 33961781]; COLEC11 (IntAct/BioGRID) [PMID 26186194, 28514442, 33961781]; COLGALT1 (IntAct/BioGRID) [PMID 28514442, 33961781]; COLQ (IntAct/BioGRID) [PMID 28514442, 33961781]; DISC1 (IntAct/BioGRID) [PMID 29961565]; DOK1 (IntAct/BioGRID) [PMID 28514442, 33961781]; EMID1 (BioGRID) [PMID 26186194]; FAM136A (IntAct/BioGRID) [PMID 28514442, 33961781]; FBXO6 (BioGRID) [PMID 22268729]; FCN1 (BioGRID) [PMID 26186194]; HPCAL1 (IntAct/BioGRID) [PMID 32296183]; KGD4 (IntAct/BioGRID) [PMID 28514442, 33961781]; LAIR2 (BioGRID) [PMID 33961781]; MMP2 (BioGRID) [PMID 33961781]; MOGS (BioGRID) [PMID 33961781]; MSR1 (IntAct/BioGRID) [PMID 28514442, 33961781]; NR3C1 (BioGRID) [PMID 31182584]; OS9 (IntAct/BioGRID) [PMID 28514442]; PCBP3 (IntAct/BioGRID) [PMID 28514442, 33961781]; PLOD2 (BioGRID) [PMID 33961781].
COLGALT2 interacts with PLOD3 (BioGRID) [PMID 33961781]; PSG9 (IntAct/BioGRID) [PMID 26186194, 28514442, 33961781]; RITA1 (BioGRID) [PMID 33961781]; SCARA5 (IntAct/BioGRID) [PMID 28514442, 33961781]; SEMG1 (IntAct/BioGRID) [PMID 26186194, 28514442, 33961781]; SPATA20 (IntAct/BioGRID) [PMID 28514442, 33961781]; TCF3 (IntAct/BioGRID) [PMID 28514442, 33961781]; TMEM255A (BioGRID) [PMID 26186194]; TRIM67 (BioGRID) [PMID 36215168]; UBQLN1 (IntAct/BioGRID) [PMID 25416956]; UBQLN2 (IntAct/BioGRID) [PMID 32296183]; UBXN11 (BioGRID) [PMID 26186194]; VIPAS39 (IntAct/BioGRID) [PMID 28514442, 33961781]; VPS33B (IntAct/BioGRID) [PMID 28514442, 33961781]; VWA1 (IntAct/BioGRID) [PMID 28514442, 33961781].